Organism: Homo sapiens
Source: Human Phenotype Ontology gene annotations

Genes with this phenotype in their diseases (32):
- ACAD9 (acyl-CoA dehydrogenase family member 9): acyl-CoA dehydrogenase 9 deficiency (OMIM:611126); Acyl-CoA dehydrogenase 9 deficiency (ORPHA:99901, occasional)
- ACADM (acyl-CoA dehydrogenase medium chain): medium chain acyl-CoA dehydrogenase deficiency (OMIM:201450)
- ASL (argininosuccinate lyase): argininosuccinic aciduria (OMIM:207900)
- ASS1 (argininosuccinate synthase 1): citrullinemia type I (OMIM:215700)
- ATP1A2 (ATPase Na+/K+ transporting subunit alpha 2): Familial or sporadic hemiplegic migraine (ORPHA:569, frequent); migraine, familial hemiplegic, 2 (OMIM:602481, 2/6)
- BCKDHA (branched chain keto acid dehydrogenase E1 subunit alpha): maple syrup urine disease type 1A (OMIM:248600)
- C1QBP (complement C1q binding protein): combined oxidative phosphorylation deficiency 33 (OMIM:617713, 1/4)
- CACNA1A (calcium voltage-gated channel subunit alpha1 A): Familial or sporadic hemiplegic migraine (ORPHA:569, frequent)
- COX16 (cytochrome c oxidase assembly factor COX16): mitochondrial complex IV deficiency, nuclear type 22 (OMIM:619355, 1/2)
- CPS1 (carbamoyl-phosphate synthase 1): carbamoyl phosphate synthetase I deficiency disease (OMIM:237300)
- CPSF3 (cleavage and polyadenylation specific factor 3): neurodevelopmental disorder with microcephaly, hypotonia, nystagmus, and seizures (OMIM:619876, 1/5)
- CPT2 (carnitine palmitoyltransferase 2): encephalopathy, acute, infection-induced, susceptibility to, 4 (OMIM:614212)
- DBR1 (debranching RNA lariats 1): xerosis and growth failure with immune and pulmonary dysfunction syndrome (OMIM:620510, 1/3)
- ESAM (endothelial cell adhesion molecule): neurodevelopmental disorder with intracranial hemorrhage, seizures, and spasticity (OMIM:620371, 1/1)
- KCNQ2 (potassium voltage-gated channel subfamily Q member 2): KCNQ2-related developmental and epileptic encephalopathy (ORPHA:439218, frequent)
- LAMA2 (laminin subunit alpha 2): Laminin subunit alpha 2-related congenital muscular dystrophy (ORPHA:258, frequent)
- LIAS (lipoic acid synthetase): lipoic acid synthetase deficiency (OMIM:614462, 1/1)
- MRPL39 (mitochondrial ribosomal protein L39): combined oxidative phosphorylation deficiency 59 (OMIM:620646, 1/3)
- NAXD (NAD(P)HX dehydratase): NAD(P)HX dehydratase deficiency (OMIM:618321)
- NAXE (NAD(P)HX epimerase): NAD(P)HX epimerase deficiency (ORPHA:555407, occasional); encephalopathy, progressive, early-onset, with brain edema and/or leukoencephalopathy, 1 (OMIM:617186, 3/6)
- NDUFS4 (NADH:ubiquinone oxidoreductase subunit S4): mitochondrial complex I deficiency, nuclear type 1 (OMIM:252010)
- OTC (ornithine transcarbamylase): ornithine carbamoyltransferase deficiency (OMIM:311250)
- PRRT2 (proline rich transmembrane protein 2): Familial or sporadic hemiplegic migraine (ORPHA:569, frequent)
- RANBP2 (RAN binding protein 2): familial acute necrotizing encephalopathy (OMIM:608033); Familial acute necrotizing encephalopathy (ORPHA:88619, frequent)
- SCN1A (sodium voltage-gated channel alpha subunit 1): Familial or sporadic hemiplegic migraine (ORPHA:569, frequent)
- SLC25A13 (solute carrier family 25 member 13): Citrullinemia type II (ORPHA:247585, occasional); citrullinemia, type II, adult-onset (OMIM:603471)
- SMS (spermine synthase): X-linked intellectual disability, Snyder type (ORPHA:3063, very rare)
- TBK1 (TANK binding kinase 1): Herpes simplex virus encephalitis (ORPHA:1930, occasional)
- TICAM1 (TIR domain containing adaptor molecule 1): Herpes simplex virus encephalitis (ORPHA:1930, occasional)
- TLR3 (toll like receptor 3): Herpes simplex virus encephalitis (ORPHA:1930, occasional)
- TRAF3 (TNF receptor associated factor 3): Herpes simplex virus encephalitis (ORPHA:1930, occasional)
- UNC93B1 (unc-93B1 regulator of TLR signaling): Herpes simplex virus encephalitis (ORPHA:1930, occasional)

Phenotype: Cerebral edema
Abnormal accumulation of fluid in the brain.
Identifier: HP:0002181
Synonyms: Brain edema; Brain oedema; Cerebral oedema; Swelling of brain
Parent terms: is a Edema; is a Abnormal cerebral morphology
